# Testicular_Sugimura04_30genes_Teratoma

Organism: Homo sapiens
Source: GeneSigDB
Tissue: Testicular
Study organism: Human
Platform: Custom cDNA Array
Source paper: PMID 15073113, Table31

Table 3 Differentially expressed genes in teratoma *Fold change indicates teratomas have relatively higher or lower expression of this fold change compared to other types of nonseminomatous germ cell tumor of testes and primitive neuroectodermal tumor studied.

Genes (26):
APOC1 AURKB BUB1 CAVIN2 CDC25A CDCA5 ELN FBLN1 FHL1 FOXM1 HMGA1 MCM6 MFAP4 MGP MUC1 MYBL2 MYH11 MYLK NDE1 NEK2 PKMYT1 PLK1 PPP1R12B SCD SIRT4
SLC7A5
